# TRICHOSTATIN A

Organism: Homo sapiens
Source: Harmonizome dataset DGIdb Drug Targets 2026
Set type: drug
Association: protein-drug associations by data aggregation and curation
Measurement: association by data aggregation

A trichostatin that has formula C17H22N2O3. (Chemical Entities of Biological Interest Ontology, CHEBI_46024)

Genes (38):
- H4C16 (H4 histone 16)
- BHLHE40 (basic helix-loop-helix family member e40)
- SLC25A5 (solute carrier family 25 member 5)
- TNFSF10 (TNF superfamily member 10)
- CDKN2D (cyclin dependent kinase inhibitor 2D)
- FHIT (fragile histidine triad diadenosine triphosphatase)
- H2AC25 (H2A clustered histone 25)
- SIRT2 (sirtuin 2)
- BAP1 (BRCA1 associated deubiquitinase 1)
- CYP27B1 (cytochrome P450 family 27 subfamily B member 1)
- HDAC7 (histone deacetylase 7)
- HDAC5 (histone deacetylase 5)
- HDAC11 (histone deacetylase 11)
- HDAC4 (histone deacetylase 4)
- HDAC2 (histone deacetylase 2)
- HDAC9 (histone deacetylase 9)
- HDAC10 (histone deacetylase 10)
- SFTPA1 (surfactant protein A1)
- HDAC1 (histone deacetylase 1)
- HDAC6 (histone deacetylase 6)
- HDAC8 (histone deacetylase 8)
- HDAC3 (histone deacetylase 3)
- RB1 (RB transcriptional corepressor 1)
- CFTR (CF transmembrane conductance regulator)
- PLAU (plasminogen activator, urokinase)
- BRD4 (bromodomain containing 4)
- IL2 (interleukin 2)
- GBA1 (glucosylceramidase beta 1)
- BLM (BLM RecQ like helicase)
- BDNF (brain derived neurotrophic factor)
- ABCB1 (ATP binding cassette subfamily B member 1)
- SMN2 (survival of motor neuron 2, centromeric)
- SMN1 (survival of motor neuron 1, telomeric)
- IDH1 (isocitrate dehydrogenase (NADP(+)) 1)
- ATAD5 (ATPase family AAA domain containing 5)
- ALDH1A1 (aldehyde dehydrogenase 1 family member A1)
- CYP3A4 (cytochrome P450 family 3 subfamily A member 4)
- EHMT2 (euchromatic histone lysine methyltransferase 2)

Link: https://dgidb.org/results?searchType=drug&searchTerms=TRICHOSTATIN A
